# PD138594

Organism: Homo sapiens
Source: Probes & Drugs

Targets (6):
- BTK (Bruton tyrosine kinase): biochemical pActivity 9.24
- EGFR (epidermal growth factor receptor): inhibitor; covalent; biochemical pActivity 7.4; cellular pActivity 8.75
- JAK1 (Janus kinase 1): biochemical pActivity 5.49
- JAK2 (Janus kinase 2): biochemical pActivity 6.24
- JAK3 (Janus kinase 3): biochemical pActivity 10.44
- KCNH2 (potassium voltage-gated channel subfamily H member 2): biochemical pActivity 6.0
